Organism: Homo sapiens
Source: ChEA3 tissue library, endocrine glands
Content: genes co-expressed with the factor in samples of this tissue

Co-expressed genes (300):
PDZD2, HTR3B, DSC3, POTEH, PRKCA, SHC3, XAGE1B, TLE1, FERMT1, GDNF, KCNH5, FAM135B, GXYLT1P5, ATP2B3, VWC2L, DNER, KLF7, CTD-3138B18.4, PI3, UNC5D, XAGE1A, SERINC5, POTEE, LLGL1, NXPH1,
SNX21, RNF150, EYS, MEIS2, CTAG2, USP53, COL12A1, SLC16A7, CTD-2207O23.3, CYP4F11, FHL5, WSCD1, ABCA1, CORO2B, ADORA3, OTOG, PCDHGC4, TRPM2, SLC1A3, CCDC27, ABHD2, PRDM14, CLDN14, SNTG1, TMEM132A,
SPANXA1, SPANXA2, LRRC49, UBE2J2, MAP1B, RNF24, ANKRD30A, RASSF8, MMP13, HTR2B, RP11-298C3.2, CDH13, TTC23L, HTN3, ZMYND8, CSN1S1, LHFPL2, UGT1A10, RP11-235E17.2, CCBE1, ANKRD30B, FOXL1, MYL12BP1, PHF2P2, REDIC1,
MAGEB2, LVRN, MINAR1, DKK3, IGHV1OR15-6, AC005336.4, SPANXD, LAMC3, TCAM1P, HHIP, SPANXC, CYB561A3, AADACP1, PPP1R26P1, BRINP2, IL13RA2, NTSR1, MMADHC, ARMC12, SPATA31C2, RP11-566K19.8, RP11-83J16.1, ERN1, COQ8A, MYOCD,
EMILIN1, NEK8, PUSL1, SPANXB1, RP11-345K9.3, SRPX, GABRA1, NT5DC3, RPL37P6, MAGEB1, HEATR6, SP5, YWHAZP2, TWIST2, RP11-345J4.3, CTD-2349B8.1, SMIM12, GDF7, FAM43B, SMURF2, GAREM1, ST6GALNAC5, ANKRD20A7P, KRT18P60, OR7E94P,
TNFSF14, CSN3, GNA15, RP11-603J24.7, CHRNA3, LY6D, USP24P1, CCDC144NL, DNAH5, SYCE2, MYEOV, S1PR3, STATH, FOXC2, COLEC10, MMP3, AC009302.2, FOSL2, GTF2IP3, SH3TC2, FAR2P1, SIGLEC8, AKR1B1, NF1P6, ADAMTS6,
RPS11P6, RAB31, NAA11, PTPN1, CENPIP1, OLA1P2, NF1P2, FTH1P11, OR51I1, SLC6A15, IL12RB1, SLC17A9, HINT3, CPA4, CH507-42P11.1, MMP1, LDAF1, HTATSF1P2, KLHL21, AP2A1, RP11-162P23.2, RORA, CRTAP, RP11-294C11.10, TMEM150C,
CPED1, LACTB2, RP11-467L13.5, MERTK, C11orf96, EFCAB10, SNX18P4, MOCOS, RUNDC3B, AC105339.1, RSBN1, SUGCT, PROK1, RPL35AP32, RP11-480I12.9, FADS3, AC109486.1, OR51B2, HGF, JARID2, KIAA1958, CTD-2583A14.11, ACVR1C, SLC16A10, PLD1,
PCDHGA1, HOXB4, RAET1E, RP11-697E23.1, HAUS6P2, TIMP2, ANKRD33, AC133141.1, MOSMO, RP4-603I14.3, TXNDC2, RP11-460B17.1, DPH3, F8A2, RP11-401N16.2, CYP2AB1P, PLA2G4C, SLC22A3, IGSF11, CTB-47B8.1, KRT79, LHX1, OR4Q1P, RP11-456J20.1, CXCL6,
RHOQP3, RP11-368J22.2, PRSS3, CSF1, SPOCK1, SGCZ, H3C12, RP11-290L1.4, PLTP, SNRPGP10, DRD5, TNR, OR7E104P, RP11-344E13.1, RP11-777B9.4, RPS18P6, NFE2L3P1, TFF2, RP11-294C11.1, MYZAP, AC171558.2, UBTFL9, RPL18AP3, SV2B, RP11-813P10.2,
POTEB, RXFP2, RP11-550C4.4, RPL37P1, RP11-453D16.2, RP11-266L9.6, OR51K1P, DNAAF11P1, RP11-126O22.9, PCDHB10, RP11-486O13.3, RP4-725G10.3, RP11-566K19.11, PTGER4P2, PRSS59P, PSMD8P1, IPPKP1, AC171558.3, PID1, U66059.29, RP11-417J1.3, RPS20P5, RP1-56K13.6, PPP2R3A, MOXD1,
MTND1P27, DQX1, RP11-748L13.7, OR5F1, MIEF1, SAGE4P, MTND4P4, ITGA8, TEDDM2P, RP11-167N24.3, RP11-441M10.1, OR51B4, RGS7BP, CTD-3107M8.1, MTND4P5, NHERF1, PIK3R5, CCR12P, OR1K1, RP11-380G5.3, ACTBL2, FABP5P1, GABRB1, PMCHL1, LRRC37A9P

Transcription factor: RORB (RAR related orphan receptor B)
